Disease: familial cold autoinflammatory syndrome 3
Species: Xenopus tropicalis
Database: Alliance of Genome Resources disease annotations
Description: A familial cold autoinflammatory syndrome characterized by autosomal dominant inheritance of development of cutaneous urticaria, erythema and pruritus in response to cold exposure with. FCAS3 has material basis in heterozygous deletion within the PLCG2 gene on chromosome 16q.
Identifier: DOID:0090064
Synonyms: FACU; familial atypical cold urticaria; FCAS3; phospholipase C gamma 2-associated antibody deficiency and immune dysregulation; PLAID; PLCG2-associated antibody deficiency and immune dysregulation
Parent terms: is a autosomal dominant disease; is a familial cold autoinflammatory syndrome; is a urticaria
Evidence codes: IEA electronic annotation

Associated genes (1):
- plcg2 (phospholipase C gamma 2): implicated via orthology, IEA based on PLCG2 (Hsa)
